isolated anhidrosis with normal sweat glands
Homo sapiens, Rat Genome Database disease ontology annotations

An anhidrosis that has material basis in homozygous mutation in the ITPR2 gene on chromosome 12p11.

Identifier: DOID:0060603
Synonyms: ANHD; Dann-Epstein-Sohar syndrome; ITPR2-RELATED CONDITION
Parent terms: is a anhidrosis
Evidence codes: IAGP association of genotype and phenotype; ISS sequence or structural similarity

Genes annotated directly (1):
- ITPR2 (inositol 1,4,5-trisphosphate receptor type 2): IAGP from ClinVar; IAGP from OMIM; IAGP from ClinVar PMID:25741868; 2 more
